Organism: Homo sapiens
Source: Human Phenotype Ontology gene annotations

Genes with this phenotype in their diseases (5):
- CHCHD10 (coiled-coil-helix-coiled-coil-helix domain containing 10): Autosomal dominant mitochondrial myopathy with exercise intolerance (ORPHA:457050, frequent)
- FDXR (ferredoxin reductase): multiple mitochondrial dysfunctions syndrome 9B (OMIM:620887, 1/1)
- GYG1 (glycogenin 1): Glycogen storage disease with severe cardiomyopathy due to glycogenin deficiency (ORPHA:263297, frequent)
- PET117 (PET117 cytochrome c oxidase chaperone): mitochondrial complex IV deficiency, nuclear type 19 (OMIM:619063, 2/2)
- SFXN4 (sideroflexin 4): growth and developmental delay-hypotonia-vision impairment-lactic acidosis syndrome (OMIM:615578, 1/2)

Phenotype: Increased mitochondrial number
Identifier: HP:0040014
Parent terms: is a Abnormal mitochondrial number
